carmustine
Homo sapiens, DSigDB

Evidence: approved drug, ChEMBL activity

Targets (6):
- CYP2C19 (cytochrome P450 family 2 subfamily C member 19)
- CYP3A4 (cytochrome P450 family 3 subfamily A member 4)
- CYP1A2 (cytochrome P450 family 1 subfamily A member 2)
- ALDH1A1 (aldehyde dehydrogenase 1 family member A1): Potency 3162.3 nM
- CYP2D6 (cytochrome P450 family 2 subfamily D member 6 (gene/pseudogene))
- CYP2C9 (cytochrome P450 family 2 subfamily C member 9)
